hsa-miR-1287
Homo sapiens, Harmonizome dataset TargetScan Predicted Nonconserved microRNA Targets

microRNA 1287. microRNAs (miRNAs) are short (20-24 nt) non-coding RNAs that are involved in post-transcriptional regulation of gene expression in multicellular organisms by affecting both the stability and translation of mRNAs. miRNAs are transcribed by RNA polymerase II as part of capped and polyadenylated primary transcripts (pri-miRNAs) that can be either protein-coding or non-coding. The primary transcript is cleaved by the Drosha ribonuclease III enzyme to produce an approximately 70-nt stem-loop precursor miRNA (pre-miRNA), which is further cleaved by the cytoplasmic Dicer ribonuclease to generate the mature miRNA and antisense miRNA star (miRNA*) products. The mature miRNA is incorporated into a RNA-induced silencing complex (RISC), which recognizes target mRNAs through imperfect base pairing with the miRNA and most commonly results in translational inhibition or destabilization of the target mRNA. The RefSeq represents the predicted microRNA stem-loop. [provided by RefSeq, Sep 2009] (NCBI Entrez Gene Database, 100302133)

Link: http://www.targetscan.org/cgi-bin/targetscan/vert_70/targetscan.cgi?mirg=hsa-miR-1287
Set type: microRNA
Association: target gene-microRNA associations predicted using nonconserved miRNA seed sequences
Measurement: association by computational motif search

Genes (392):
CDCA4, RPS20, ENDOU, NRBF2, NMD3, OAS3, KLF3, HTR2B, MCOLN3, ZNF283, NAA50, CNIH1, LIMS3, LRIT2, ADGRF3, SGIP1, HYLS1, LIMS4, SYT9, PDZD7, COL14A1, MARCHF3, NIPBL, S100B, MTRF1L,
CTDSPL, ARHGAP10, REG1A, TOGARAM1, TRDMT1, TIGD5, CYB5B, C1orf162, EXOSC2, CLEC5A, MRPS26, CNOT4, SLC13A4, FNDC8, MYOF, EMP2, GPN2, PRDM10, CASQ2, ANKRD46, HEPACAM, PGCKA1, P3H2, CYP2U1, CENPE,
BACE1, RPUSD4, CLMP, CEP57L1, KIAA0408, SOX15, OXNAD1, PLEKHG7, CHD6, BSPH1, MTCL3, FGF5, TCP11L2, MFSD6L, ERBB3, C16orf54, DCAF10, TESK2, FLT3LG, CNOT6L, CREM, ARHGEF40, CYP19A1, PAK5, COL4A2,
MIR646HG, CHN1, EGR4, ELAC2, EGFR, HAS2, RSRC2, PLA2G2A, DCP2, SMLR1, EMILIN3, SLC25A4, DTNA, LSM6, SAYSD1, XBP1, IFT54, PRKCE, FCHSD2, HOXD10, FAM124B, PLD5, PLXNA1, HSPA4, FAM227A,
CCDC137, TNN, MAP7D3, FHDC1, SMIM21, AP3M1, MAMDC4, NODAL, ZBTB6, C7, PDXDC1, CCDC142, SLC12A8, LRRC58, ENG, CRISP3, CDH16, SOAT1, LHX6, APOBEC3G, DCTN4, MLLT3, TOR3A, EYA1, MAP3K21,
HEY2, C1orf116, MYO6, CTLA4, SH3BP2, THAP2, MBIP, TYSND1, MRPS23, UBE2L6, ARPC1A, C9orf72, ZNF441, LINC02872, AMER2, DRP2, DAD1, PRSS35, TECRL, NANP, USP48, MTF2, SLC29A4, CBARP, PAIP2,
XRCC2, CLIC5, PMP22, HELZ2, CCNE2, JPT2, MON1B, LCN1, GIPC2, SS18L1, WDR38, RALGPS1, CASC3, PVR, BATF3, TTC19, CYB5R4, BDNF, CD40, ASAH1, EPM2A, PNMA3, HOMER1, TMEM25, GLIS1,
CFAP91, IPO11, STKLD1, KMT2B, TENM2, HAUS5, SNRPE, ZBED8, ZNF384, OSCAR, RBL2, LRRC17, PRIM2, TLL2, MRPS10, GALNT15, CGN, SLC7A14, MTARC2, NLGN2, GIT2, INPP5K, ANXA4, MS4A2, CASP8,
GPM6A, NT5C2, TMEM232, BIRC7, HS6ST3, CA8, IGF2, TEX28, OTUD1, CACNA1B, RGS6, DHFR, ARID1B, MAGEA9, DIPK1B, ASF1B, SEL1L, MAL2, LGR4, POGLUT1, ADGRF1, MAGEA9B, FBXL17, PLXNA4, PPP1R3B,
CARD8, DHX33, INS-IGF2, MTFMT, PRP4K, MBTD1, RAP1GDS1, RIMOC1, ELOA, SLC9A8, TMEM41B, YTHDF3, CDKL3, DPY19L1, ARHGEF38, MCHR1, CLDN12, CTDSPL2, TIA1, STIL, ARHGEF5, DKK3, GEMIN4, YBX1, UTP18,
FLG2, TXNL4B, CD300LD-AS1, FAM161A, TAS2R1, MUC13, ITIH5, PEX10, SELENOP, ADH6, CACNB4, MBNL1, SETBP1, VIPR2, CWF19L1, SHC1, LPAR1, ORC2, ZNF707, XKR4, NLRC5, EID1, CLPSL2, DISP2, C14orf119,
HMGCL, SPP1, SERHL2, FADS1, ZFYVE16, CDT1, RPAP1, EFEMP1, STPG4, MYPN, ESR1, GYPC, PIK3C2A, SPINK4, TRPM3, LOC100130357, MTCP1, ZNF468, ATAD1, PPM1L, CRHR2, UGT2B11, DRC9, ZRANB2, RFX7,
RAB2B, ZNF430, RBM3, STON1-GTF2A1L, ENTPD3, UGT2B10, GTF2A1L, TAL1, PPM1A, RPA4, EPPIN, GREB1, C3AR1, VPS26C, FCER1A, LPAR5, TYK2, MALT1, PTPRS, RAB23, FEZ1, ZNF594, GLCCI1, RNF217, BLOC1S5,
LRAT, ZNF761, MGAT4A, CRK, CPB2, UTY, OR52I2, TMEM128, UGT2B28, TENT5A, GRIA4, ERI1, CXCL16, PSIP1, VIM, RALA, RUNDC1, ANKRD22, CSAG3, ZNF300, EXT2, APOBEC3H, LSMEM1, MRPS2, VPS53,
TMEM169, CSAG1, UGT2B7, TDRD5, HRK, CALML4, HIBCH, BHMT2, SPARCL1, SLA2, FHIT, CALCRL, CHST7, SLC9B2, MAP1LC3C, STK32C, CD300LG, LUC7L2, HYAL1, LRTOMT, CARF, KLHL12, DNAJA2, YAP1, SMURF1,
VCPKMT, GKAP1, DHDDS, FAM86C1P, KAT6B, EFHD1, CDK20, EEF2KMT, L2HGDH, UGT3A1, SLC45A2, ZMYM4, IL27RA, MAP3K20, NIPAL3, PPIL4, IGSF1
